GO term: regulation of intestinal D-glucose absorption
Species: Homo sapiens
Database: Gene Ontology annotations
Description: Any process that modulates the frequency, rate or extent of intestinal D-glucose absorption.
Identifier: GO:1903985
Parent terms: is a regulation of intestinal absorption
Regulates: regulates intestinal D-glucose absorption
Aspect: biological process
Evidence codes: IEA electronic annotation; ISS sequence or structural similarity

Genes annotated directly (2):
- CLDN15 (claudin 15): involved in, ISS; IEA
- CLDN2 (claudin 2): involved in, ISS; IEA
